microRNA set: GO0043551 regulation of phosphatidylinositol 3 kinase activity
Species: Mus musculus
Database: miEAA, miRWalk GO mature

microRNAs (7):
- mmu-miR-425-5p
- mmu-miR-1a-3p
- mmu-mir-29a
- mmu-miR-297a-5p
- mmu-miR-15a-5p
- mmu-miR-340-5p
- mmu-miR-145a-5p
